Organism: Arabidopsis thaliana
Source: AGRIS AtRegNet (part 3 of 4)

DAP-seq targets, PMID 27203113, continued:
AT3G19390, MKK3, AT2G07070, AT4G15730, AT3G11600, AT1G37120, AT5G33399, NADK3, SOG1, GDU7, BZO1, MENG, ZPR4, MIR426, AT4G32820, GATL3, IQD6, AT4G02580, AT1G10020, ABCG18, AT5G43535, AT1G59535, AT5G22400, AT1G02210, WOX13,
AT1G14755, AT4G18450, AT2G36485, AT1G42160, MYB107, AT3G56430, IRX1, AT4G14740, SIR, AT5G41810, GL3, AT3G32035, AT1G20640, AT1G32190, FUT5, AT5G52790, KAC1, AT4G08875, emb2458, AT2G33650, bZIP43, ACLA-1, ENDO4, VND1, AT1G69520,
AT4G34588, AT3G43095, AT1G75460, AT4G31248, ASL1, AT5G48560, AT5G05050, AT2G43880, BAS, SOS3, AT5G26290, AT5G18407, CLE18, AT1G72210, AT1G16630, AT3G26147, AT2G33510, AT4G08750, ARO4, AT1G70985, AT3G44757, Nek7, PUB13, AT3G43620, AT4G17800,
AT4G21020, GYRB1, AT1G31210, JMJ18, AT3G54270, AT4G33550, DGK5, VLN1, AT5G02385, AT3G10680, ARGAH1, MYB82, AT4G27870, AT1G77525, PETC, AT3G30721, AT2G32310, AT1G30350, SRS6, AT1G04320, AT3G56730, AT4G26630, GSO1, AT1G72700, TRM19,
AT3G28650, PSK1, MYB22, OBP2, UBC18, AT2G41450, SCO3, AT2G37440, AT1G80510, AT5G09345, AT2G26120, AT1G72220, AT2G24545, AT4G37608, AT1G70640, AT4G10695, AT5G60010, AT5G09463, AT1G48590, AT2G41800, AT4G36010, AT1G65850, UBL5, AT5G38550, AT1G47280,
SAG101, CIPK25, AT5G52280, NINJA, AT5G21535, WRKY8, AT2G25070, AT4G15390, XYL4, AT5G45095, AAP3, AT2G24310, AT1G57650, AT2G07550, AT5G48605, AT1G62085, GPX2, AT3G19230, OFP1, BLI, PAHX, AT3G17080, AT5G01445, AT2G19806, RCD1,
NF-YC3, AT3G05570, AT1G54095, AT1G42350, AT3G32917, EMB2743, AT5G60820, TRP1, ROC1, AT2G37585, ATCHX7, EXPA19, PDV1, AT1G18410, AT2G34585, AT5G51190, AT3G28420, AT1G09870, BLH3, ACHT3, AT1G14770, AT5G10310, IMPA-5, BLH11, AT4G16650,
AT1G55260, MEE22, AT2G25100, AT4G19452, AT5G12470, AT3G49610, AT2G41550, NIA1, AT4G05595, AT4G28430, AT2G16460, AT1G61750, MIRO1, AT4G39345, AT3G14730, HB23, AT2G21080, AT1G03280, AT1G31370, AT1G19420, AT3G63240, AT2G04870, AT1G11185, AT5G25490, RHS6,
AT2G19290, AT3G03440, NAC005, AGP10, HST, UNE4, DAR7, AT3G43623, AT5G56920, AT5G23910, AT3G42590, AT1G55340, AT4G20325, AT5G45745, AT1G63220, AT2G41130, LOG1, BGAL3, SLAH3, AT1G48210, ACBP1, REV, AT3G21310, AT2G28130, AT3G30170,
AT5G15120, AT5G20030, bZIP44, AT5G26262, AT2G01372, EDA31, GAD4, EDA30, AT2G01410, FBS4, TRM4, AT2G28671, AT5G56200, AT1G33607, AT3G05727, AT3G58050, AT2G21130, MUB1, AT2G38970, AT2G01008, AT5G04550, AT2G06500, AT2G25690, AT3G51632, AT5G56120,
AT5G28888, NAC080, WRKY47, AT5G53020, CP1, AT5G08350, AT1G27850, AT2G31390, AT4G00270, AT3G56870, AT3G15220, AT5G50050, SP1L2, SULTR1;3, UMAMIT29, AT4G06559, bZIP70, AT3G09505, AT1G28305, AT1G42385, AT1G36095, AT4G16748, AT3G45242, alpha-ADR, PIN3,
AT5G61190, AT3G16270, AT1G35537, AT1G03910, HLL, HAT1, AT3G49030, AT3G55860, AT1G27420, NF-YB12, AL6, AT3G10820, LBA1, PDF2.5, PIN4, CID4, AT2G07704, AT2G20330, AT2G31930, PTB3, AT4G17720, AT5G28300, AT3G27027, NAC071, HB30,
AT1G68945, AT5G01210, AT3G23260, G-TMT, PFD6, AT5G52940, AT5G47060, AT1G43775, AT3G07200, ATE2F2, AT5G23027, CPD, AT2G38630, PTR1, AT2G16385, CSTF64, AT1G07710, AT3G57160, AT5G42210, AT4G06557, LOG6, AT2G41590, TPR2, EIN2, HXK1,
BETA-OHASE 2, AT2G21340, AT1G69860, PCFS4, AT2G20597, BRK1, AT3G06310, AT3G48275, AT4G06474, PDLP7, NCED3, AT4G03824, AT4G18930, LCR4, GRP2B, AT2G14700, POR C, AT2G43141, AT4G15660, CDT1, AT5G36903, AAE17, PUB54, MAPKKK15, AT2G06080,
AT4G36370, AT3G54290, AT2G19060, AT5G57710, AT2G05642, AT3G56390, AT5G64735, AT4G00780, AT2G12500, AT4G16680, AT5G54240, AT5G06750, AT2G32020, HON5, AT1G51830, AT1G02305, AT1G06340, STRS2, UBP16, RING, AT3G42850, AT1G55400, AT4G03376, SETH6, HYH,
MYB305, CRN, FAB1A, AT1G11125, AT3G11420, LCR5, AT2G25450, AT5G53920, AT1G05220, AT5G40250, AT4G19780, AT3G17100, AT3G12900, AT4G08430, AT1G52560, AT5G28145, AT1G14260, RNL, QWRF3, AT1G67050, ABCB25, AT4G28564, AT4G05523, AT3G62970, AT1G52140,
AT1G47310, ITN1, CCP1, AT1G76580, AT2G01710, CIPK23, GSL04, AT4G30020, AT1G74860, BCAT4, AT2G30940, TPL, FTIP1, SUS1, VHA-A, AT3G23270, AT1G73610, GDI1, AT3G48710, AT1G77290, AT3G55070, RAD4, AT1G18740, BEE1, AT4G31880,
BCA3, AT3G13062, AT5G28497, PIP5K3, FBS3, AT1G43730, AT1G75880, AT1G79630, AT1G35610, AT1G69300, AT4G08022, JAZ10, AT3G24180, AT5G24600, AT4G08450, NUDT8, AT4G38950, AT1G50570, AT5G10650, TOC64-V, SARD1, AT4G11400, AT2G44760, AT4G17080, Cpn60beta2,
PHO1, AT3G32160, AT5G28821, AT5G52430, DUF 10, RPK2, RSL4, LUL3, AT5G05820, GTE6, UGT76C2, AT1G43810, CKS1, CLC-B, GPAT1, AT2G02650, PFK5, AT1G26450, WIP1, WRKY75, HEMA2, AT1G77460, XTH7, AT3G47800, AT4G08455,
AT5G50010, AT4G08190, AT4G08460, ACA2, PUB25, TRM25, AT4G34500, COL9, AT1G12805, AT4G13215, AT5G25820, AT5G43240, NRT1.8, emb2734, AT3G43571, AT3G13930, AT1G48060, AT1G53350, AT1G75530, AT3G11280, TPS11, AT5G14940, AT1G24420, AT2G37050, AT1G72550,
TKI1, AT4G02030, AT3G18700, AT1G30150, AT1G44542, HXK2, CYCD4;1, CYP88A3, TH9, CYCA3;4, AT5G37072, RS41, LINC1, MYB93, AT5G06520, AT3G59510, PRP2, AT5G28776, AT3G04490, AT3G45550, AT3G22810, PDLP6, RGD3, UMAMIT45, AT1G54200,
AT1G65780, SYN3, AT5G16010, AT2G28080, VATG3, AT5G24250, 4CL3, AT3G47380, AT4G23470, AT4G09644, TH8, MEE16, AT1G58420, PG2, PUB4, AT3G45230, AT2G37290, CAB2, OFP12, AT4G05430, AT5G66940, AT1G19025, CRY2, AT3G26880, AT3G17845,
SUS3, ATTPS6, AT2G31050, FAH1, AT3G57110, AT5G19440, BAM4, HMT-1, AT3G25580, AT2G26440, AT2G25355, AT2G45820, AT3G21950, AT1G21440, AT5G41720, CRC, AT1G36406, AT4G26095, XI-I, AT5G44260, AT3G10526, AT1G10390, KRP6, AT2G33180, AT1G51410,
IDL4, AT1G68330, AT4G21240, AT1G47900, AT5G46910, RTFL17, BBX15, AT2G13170, AT3G57310, UMAMIT22, AT5G48110, AT1G27290, AT3G31365, ACP5, AT4G36520, CYP71A27, A/N-InvD, AT4G27595, AT5G50780, AT1G80440, PUB8, CYP78A9, AT2G34730, VAP27-1, AT3G16280,
AT5G25920, AT4G32475, GLX2-4, MES1, DI21, AT2G01060, AT3G49440, AT5G59170, AT5G56880, MYB109, XLG2, PIP5K9, AT1G32720, SAHH2, AT4G26710, HIT3, AT1G27250, YAB3, AT5G37220, AT5G01700, AT2G06170, AT1G52130, XTH14, NDL1, AT3G06480,
CDPK6, AFB5, FKBP13, AT1G50470, AT5G48630, AT5G66440, AT1G66650, AT1G70720, CPI1, AT3G30718, RHD1, AT5G29026, AT1G55964, PUB15, AT3G06410, AT5G61610, NF-YA3, HB-1, RIN4, AT2G10300, AT4G07932, AT3G11100, RABG3E, AT5G28781, PDF2,
FANCM, AT3G30391, AT5G23590, AT4G34975, JOSL, AT1G35930, AT4G09640, AT3G26590, MIR395e, AT1G26610, TRE1, AT3G23530, GT13, AT4G11670, MAKR3, AT4G32670, VPS60.1, AT5G33405, ECA2, AT1G35513, AT5G26360, MIR416, AT2G39130, AT3G29779, AT2G07791,
BRL1, AT2G41250, AT5G61890, DPA4, AT1G07650, RHA2A, AT5G49690, LDA, AT5G28237, AT2G36470, AT5G61470, pde194, AT1G58242, SYP23, AT2G22460, NSP1, AT4G06525, AT5G09755, AT5G45580, AT3G25720, MYB90, AT1G76010, AT3G27800, LSH5, AT5G65170,
AT4G16540, AT1G32820, AT5G39095, TPR14, HIPP20, CSN5A, AT2G02830, AT3G28780, NRAMP1, AT1G50980, DEK1, SRS5, AT2G41380, LYM2, AT3G15300, CHR11, AT2G15800, AT5G57123, NAC074, DGK7, AT4G05018, PAP20, ACD1, AT5G22150, BGLU16,
VHA-A2, AT2G46535, AT1G45000, AT3G17110, AT2G37435, AT5G34849, AT2G35570, AT5G40140, AT2G13900, AT1G80620, AT3G23633, AT4G38200, ARA4, AT5G58200, AT4G04547, AT4G07970, IQD26, AT5G63135, AT3G59450, YSL3, ACS9, AT4G32340, AT5G33370, AT3G12977, MTM2,
AT5G39581, AT5G55508, AT1G05290, AT5G39870, AT5G50130, AT4G00585, CSLA02, AT3G57940, TT16, AT1G71828, PBE1, AT3G42320, CNX1, MLO11, AGL95, BBX8, RPB5E, AT3G44274, AT1G74010, SPPL4, CAT4, AT3G28611, AT2G10802, AT1G61165, AT3G25470,
AT1G68820, AT2G39300, AT1G44010, AT4G24710, AT3G43450, AT1G35143, AT3G44220, UBP5, AT1G08440, AT5G55650, AT3G30737, AT5G56910, ARO1, AT2G30320, AT1G43820, MAPKKK6, AT2G16881, AT5G23360, HPL1, PIP1B, AT3G42390, AT2G39560, CLUB, SWEET11, AT1G06475,
CYCB1;4, AT4G33840, AT5G61300, AT5G06570, AT5G09225, AT2G11235, AT3G27320, AT1G18290, AT1G06840, AT1G50760, EHD2, AT3G17750, UBC5, AT2G18938, AT5G41050, AT2G47500, AT5G15750, FAB1C, AT4G05616, AT1G25390, AT4G12190, PTF1, KAN2, AT5G26810, HAT3.1,
AT2G27610, AT1G11670, AT2G38995, AT3G09440, AGL65, AT5G40910, AT5G47540, RTL3, AT1G35255, TBL34, AT5G11900, AT1G47705, AT5G07810, AT1G10640, AT5G60700, AT3G13190, SDE3, IRX14, AT5G46874, AT1G11730, RSH2, AT1G06930, AT1G18265, AT5G14720, AT3G03550,
AT3G63020, AT2G28140, TH7, AT5G47818, AT3G29797, AT2G27460, CRLK2, AT1G29965, MYB49, ERCC1, AT3G13670, AT4G04960, sks9, AGL56, YUC8, AT5G18755, AT1G68400, PUP5, AT3G23190, AT3G04470, TOE3, AT2G02680, TCL2, AT1G02470, AT3G24542,
EMB1030, CYP706A1, ANTR2, sks17, AT5G42053, BON1, MIR405b, AT1G31490, EFS, AT1G32930, AT4G20006, AT3G42203, AT1G21830, AT2G25770, PSAG, TRM22, AT4G27840, AT1G56500, GSTL2, AT1G52110, SIP2;1, NPY3, AT3G18773, AT1G73890, AT1G01115,
AT5G28190, AT4G01460, EMB1290, AT3G52440, UBP17, AT1G33470, AT4G06639, TAA1, AT5G26790, AT5G58450, WAVE5, AT3G33080, AT1G16520, AT1G61890, AT2G10020, ACLB-1, ALDH2B4, BZIP61, AT1G10850, IRX9, HMGS, SK15, AT3G49100, AT5G27606, AT3G21320,
WRKY4, AT3G30582, AT5G28515, AT1G44160, AT2G14690, AT1G70250, AT4G07550, MIR866, TBL36, AT2G20515, AT3G42690, AT1G75295, AT2G34186, AT1G54955, GAD2, AT5G51670, AT3G06130, AT1G43171, HOL3, AT5G45180, AT5G02330, AT3G24465, RP1, HIR2, RPS2,
AT5G01890, AT4G15240, DEL1, AT3G26610, CRR3, AT3G44245, AT2G34080, AT1G69570, IQD24, AT1G68220, EMB2799, AT1G56130, GLR2.6, ATCSLC08, AT5G22720, bZIP3, AT3G50010, TTN5, PCME, AT3G25870, PAD4, WRKY18, HB4, AGL41, AT2G34510,
AT2G38150, AT1G72140, AT5G53620, CYP77B1, LPAT4, GATA11, SAUR9, MYB3R-5, AT1G43575, AT1G76110, CLE11, ATRPAC42, PUM4, AT5G06470, AT1G67105, AT4G32785, MGL, AT5G65180, AT4G07841, AT1G36910, AT3G03826, AT2G39782, AT5G06380, AT1G70782, BGLU36,
MIR165b, RGLG2, MIR172d, ACT11, AT3G60080, AT5G38230, AT5G49990, AT3G11210, AT4G17780, AT3G20975, FMO GS-OX3, AT5G42680, FMA, TAFII59, DWA3, AT2G14280, PFD5, AT3G14870, RAN1, MYB34, AT5G12310, AT2G03110, AT2G02630, CYP71A23, RR3,
RPT2, AT5G19315, LPPbeta, AT4G26675, MLO6, CIB5, AT2G32487, CRT1, GH3.1, PRORP2, AT5G38690, TXR1, AT3G60920, SDG29, CYP718, AT3G45540, AT1G31935, AT1G40470, AT1G11820, PDF1.5, MYB0, AT1G50180, STOMAGEN, CMT1, AUR1,
AT5G55720, AT2G32210, OXP1, WRKY31, MEE47, AT1G28306, AT5G24760, AT1G30282, HA11, AT1G35980, RAV1, SUC5, RPK1, AT3G30708, GSTU11, AT5G44495, AT1G69825, RGF1, AT3G51750, CRF4, AT5G31804, AT3G19330, MAPKKK17, AT5G22860, AT3G43442,
AT5G26800, CEL3, AT4G28005, AT5G53570, AT1G27570, IQD25, AT4G01671, AT5G01740, AT3G58877, AT5G16680, AT3G27360, PIP2;5, NF-YA9, AT3G50350, AT1G17390, SPL9, AT4G08990, MCT1, PBP1, AT5G49530, AT5G08230, AT2G04235, AT1G23074, AT1G11170, AT2G32280,
HB16, ECT7, PRS, AT4G39780, LAS, LAC1, AT2G43150, AT4G27415, AT4G27810, AMY2, AT4G33440, AT1G67700, AT1G29950, AT1G22810, GAD3, AT2G19700, ASP5, AT3G22080, AT4G14900, AT5G53451, AT1G11175, IDL5, AT3G44935, AT3G55670, AT4G22900,
AT1G33200, AT5G61570, iqd21, AT3G04590, NUDT3, AT3G50337, AT2G32430, AT4G07425, AT2G04305, AT3G26040, AT2G41890, AT3G05500, AT5G50801, ATBETAFRUCT4, PDCB1, RIC5, AT1G15045, APT1, AT2G06908, SHM4, SNL3, AT3G30390, AT5G48360, AT1G36620, AT5G62710,
BT4, AT1G18700, AT1G02150, AT3G57960, NUP1, WRKY59, AT2G21690, AT4G35820, AT5G28894, ABCG28, AT5G33410, AT4G26620, AT1G76590, TAS1B, AT1G14600, AT3G48208, CDPK19, AT4G37100, AT4G22940, AT1G09195, TADA, AT4G27510, AT1G36200, AT5G65900, AT3G45248,
AT3G31068, NGA3, HA6, AT3G17800, AT1G09200, AT1G05380, AT2G16405, ELF4-L1, AGL46, GDU4, AT3G24360, AT5G57391, AT5G25290, AT1G29820, AT5G07170, CLE26, AT4G31660, TPX2, AT3G20870, PHB, AT2G06020, AT2G39980, AT5G47830, AT5G66816, AT3G28153,
HB28, EMB3105, AT1G03440, AT1G72570, ATOZI1, AT5G25580, PBL1, AT3G03341, ESP, HEN2, AT4G37022, DUF8, VAL3, AT3G45510, IQD12, AT3G28430, AT5G66650, PAP28, AT1G47765, AT1G64180, AT2G27229, AT5G62820, AT4G06636, AT3G45190, AMY1,
PI4K GAMMA 7, AT1G07280, CLE21, AT1G43120, AT5G17960, RRTF1, ESL1, CM1, AT3G32130, AT5G63087, AT4G39675, STOP1, AT2G44800, CID13, AT5G53144, AT3G14517, AT5G23480, AT5G45240, AT4G04390, SPS3F, AXR1, AT3G26235, ftsh9, AT1G75510, AT3G14320,
AT5G60530, AT3G58000, AT2G28085, CYCD3;3, AT4G08949, AT3G28820, AT5G66550, MYA2, AT2G12410, BCCP2, MIR166a, ZIF1, AT1G20240, CYP98A9, AT4G10650, MSL6, WOX1, PAA1, RIP1, AL1, AT2G40480, SFP2, AT2G21210, GAE6, AT3G22910,
AT2G45750, CKL2, AT1G66710, AT4G16230, TET8, AT1G22570, AT5G44400, CNBT1, AT5G67020, AT4G07780, AT4G15830, AT3G02360, ERD6, IDD7, MYB51, AT1G55070, AT5G60710, ECIP1, AT2G36340, TPS8, POK1, AT3G14100, TOR, AT5G22460, AT1G69430,
AHBP-1B, AT4G25870, AT2G27420, AT1G52360, SLK1, LCR29, AT3G57460, AT3G02242, SCR, AT2G42040, EB1B, AT4G18260, AT1G56140, MKK4, AtMT4a, ESE2, TPPF, AT4G17810, PYK10, AT2G40116, DSI-1VOC, AT3G51950, KUP3, AT3G29431, AT5G49110,
PUM5, AT1G02080, AT2G16990, HAT2, AT1G14518, CLC-C, AT3G07010, CHC1, AT1G54950, AT2G27850, AT5G20840, CID9, AT2G17060, AT5G39480, ABCB6, AT1G51610, AMT2, AT3G42656, AT1G61840, AT1G74440, MLO4, BZIP9, MIR167c, CYP702A8, GRIK1,
RSH1, DGL, AT1G42816, NHX3, TRM13, AL7, RALFL13, RLP57, LIF2, CAX3, AT5G53140, RTFL21, CHX12, AT5G41400, AT4G08035, AT1G72800, AT1G79720, AT5G25410, AT3G62455, TBL19, WIP5, AT1G34740, AT2G06280, AT5G65300, ABCC7,
AT4G22160, SLP3, AT4G25280, AT4G10490, AT5G25040, AT2G16750, AT5G10710, MES10, AT3G63233, HMG2, AT3G22800, OXS2, AT2G44670, AT1G47610, AT4G31030, GPDHp, AT3G01790, DL1C, AT2G29810, AT4G17098, AT2G31810, AT5G02890, LOS4, LTL1, GulLO7,
NRP1, AT4G11030, BI1, AT5G64150, CRK39, AT3G17570, FRK1, AT2G16980, AT5G58680, AT5G58880, PDF1B, AT1G35290, AT2G06822, 4CL5, AT5G57670, WRKY69, SYTB, AT1G06020, AT3G48745, AT1G52190, HSD3, AT1G15090, AT5G66710, AT1G75717, AT1G30945,
PIP, AT3G46680, AT2G43460, AT1G31780, AT4G06700, AT5G48205, BCE2, AT1G74910, WRKY7, MEE14, AT1G31670, AT5G32678, ACX2, AT2G30620, AT4G25433, DJ1F, CYCD4;2, AT2G38646, SNF4, AT3G62380, AT3G07120, GLR2.4, AT1G64700, AT3G13370, AT2G30740,
AT2G15440, NF-YC11, AT1G50750, AT5G62030, AT1G66450, SYP72, MUG7, PHOT1, NFU1, AT4G07940, AT5G07800, AT2G10975, TRM8, AT5G65575, AT2G28780, AT3G51190, AT5G53030, HB-2, NAP12, AT1G13030, AT5G18590, AT4G03290, U3D, EXL6, AT2G30450,
AT2G07170, AT1G27300, AT1G74240, WHY3, AT4G15270, AT3G12950, EHB1, AGP31, AT3G20015, AT2G16200, AT5G40690, AT2G10990, AT2G38070, MEE25, AT3G46630, AT3G09975, VLN3, AT2G30540, AT4G37235, AT4G31460, AT5G52820, AXS2, ARABIDILLO-2, AT2G27402, AT3G28915,
emb1138, AT5G02930, AT5G24313, AT4G21060, MYB17, DIN11, ABCG39, DREB26, AT5G21970, AT1G06200, HISN6B, AT3G04410, AT5G40860, Fh5, AT4G18815, AT3G01490, AT2G11240, TCP-1, PPa5, RABG3d, AT1G37057, XRCC2, AT2G01560, GDU1, AT2G19150,
AT4G08092, TSD2, AT3G04000, AT3G57680, AT1G07750, AT3G18779, AT4G37080, PME61, AT3G14820, AT3G57820, MAKR2, AT2G27950, AT2G44830, AT4G32175, TRM26, AT4G04630, AT4G30990, AT5G15022, AT5G44572, AT1G29640, MORF4, AT2G05320, RHB1A, FMO, AT3G42722,
TBP2, AT4G12180, AT1G77910, AT2G26270, AT2G37480, MNS3, CID7, NAC075, AT2G44220, AT1G03820, GLL22, AT5G59230, NGA4, PGR3, AT3G50540, SYP31, AT4G09965, AT1G48095, AT2G40130, AT2G38920, AT5G55830, ATN1, PHO1;H1, AT1G29310, AT1G05950,
AT3G27520, AT2G13300, AT2G37160, AT3G61670, AT4G25150, AT3G54200, AT5G54480, AT2G46200, SGR4, AT1G09320, AT2G21510, AT1G30250, SVL3, AT4G04320, CASP, BEL1, CSP3, AT5G35050, AT1G04560, WRKY21, AT1G15560, AT3G12835, AT1G27350, EXL7, AT5G64220,
AT5G08390, AT5G11325, NAC6, COP13, AT1G06148, AT1G69760, AT4G10370, AT2G25185, AT1G10455, AT1G53625, ACR11, AT1G29540, AT4G19880, cdc2cAt, AT2G13440, AT4G14548, AT5G08660, AT5G50915, LTP6, TRO, AT5G23390, PI, LGT8, FTSZ2-1, AT1G02700,
AT2G36970, AGP7, AT5G24940, EXO70B1, ARG1, PEX11A, AZI1, FD, AT5G29635, NAT7, AT1G22882, AT5G55180, WRKY24, AT5G10278, PPX2, AT1G78020, BGLU15, TOC159, AT4G35850, TPPG, ETO1, ABCC12, GATA14, AT3G25030, AT1G53210,
AT2G43871, AT4G27100, WR3, ILR1, BPEp, SULTR3;4, RUP2, AT5G04780, AT4G15620, AT4G14620, AT3G60760, AT4G12917, AT3G46420, ERF7, AT3G51340, AT1G47370, AAP7, ARF3, AT5G49500, AT2G43140, AT3G14840, AT1G66855, LSMT-L, ZEU1, ATL4H,
AT1G79170, AT2G34740, AAE15, SIGC, SCL14, AT1G50020, AT2G46600, AT3G60510, AT1G37113, AT4G03030, AT1G51750, AT2G30933, AT5G12900, AT5G27530, AT3G17340, AT1G53366, AT4G04972, AT5G35601, AT5G33624, AT5G49465, AT5G05400, AT1G67130, PAPS2, SQD2, AT1G14020,
AT3G27150, AT3G30690, UMAMIT1, PP2-A10, AT1G73200, AT5G51880, AT1G63580, AT2G02050, AT5G59105, NAC010, AT3G62060, AT4G26550, AT4G38780, AT3G31903, AT1G50630, AT2G26030, AT5G27603, HB31, CRK1, AIRP2, AT3G49930, AT2G02795, AT1G26190, AT2G43500, CDF3,
SLY1, EXPA1, VPS26B, SUF4, AT3G15980, PPCK1, RIP3, AT4G06548, AT5G17340, AT2G20625, AT2G30660, AT3G06670, AT3G22133, AT5G23180, AT4G26483, AT5G65925, HB5, AT1G73400, AT2G27500, AT2G04925, PRL, AT3G02880, GA3OX1, AT5G11080, AT5G60070,
AT2G44090, DAR2, SCN1, AT1G46840, AT1G26799, AT2G19850, AT1G12440, QWRF4, AT3G28580, KNAT4, AT1G56480, SCRL20, MEMB11, AT1G36630, MIR408, SCRL2, AT5G28630, AT1G60010, AT1G55550, TRM23, PUB19, RAP, AT5G56460, PRP40B, RGF5,
TOZ, AT3G57600, MEE66, AT3G16940, AT4G06569, AT2G46250, GLU1, AT4G23530, MYB96, UGT74D1, FAP1, AT1G64610, AT3G57590, AT2G15830, MIR156c, NIP5;1, AT1G49920, TRM28, ABCG34, AT1G44641, XRN3, AT5G39880, AT2G25790, AT3G27540, ROF1,
ASF1B, AT5G49350, AT2G12770, MC8, ICS2, AT4G02120, AT4G18340, AT2G30032, AT3G29647, BZS1, AT2G37930, AT4G10200, GL2, AT1G19600, AT3G47280, TLP1, AT3G17830, NTL, iqd2, AT1G57550, MYB86, NRPB4, SDD1, AT3G52520, AT5G38200,
TRM30, AT1G69610, AT3G51470, AT4G23870, AT2G32000, AT1G21738, FMO GS-OX5, HSF1, AT2G24280, ZCF37, AT1G77932, TCP20, AT1G23510, SQP2, AT5G51410, AT1G18130, KEA4, AT3G43270, AT5G19970, AT5G13250, OTP43, AT5G14230, AT4G39700, ICR1, AT2G36090,
XBAT31, AT1G09110, AT2G14110, LCR47, AT5G60460, MIR407, AT5G44220, AFO, AT5G02910, AT5G19060, AGL55, MIR166b, AT5G07310, PIRL5, ATB BETA, AT3G61898, AT3G54630, RIN1, SERK4, AT2G36320, AT5G18310, CRK11, EIL3, AT5G09780, TCP4,
AT5G55140, AT4G04632, AT2G14270, AT2G03250, BEH3, AT5G48490, AGO10, AT2G01050, AT1G76070, AT1G30260, AT5G45190, AT4G22250, AT5G36935, AT1G21560, AT1G46552, AT3G46910, AT5G60080, AT5G57060, AT3G22290, AT2G12650, AT3G45210, PHB3, AT3G16851, AT1G59780, AT2G19260,
AT3G29769, AT2G17460, AT1G01630, PIP3, AT5G37478, AT4G04375, AT5G23350, AT3G30212, AT1G53430, AT1G10650, AT1G17780, LEP, MSL10, LEW3, AT4G16050, RUS1, AtMYB103, AT5G28897, CSY1, AT2G30060, AT2G29020, AT1G67340, AT2G30480, BRG1, GALS3,
AT1G76880, REM22, AT3G32894, AT4G21500, AT1G73660, AT5G41420, NAC103, MEE59, AT5G44760, AT5G64855, AT1G31355, AT4G13615, AT5G47815, WRKY17, AT5G40970, LOL2, AT4G09890, AT3G30250, AT3G24480, AT3G07290, AT2G42300, CYCA3;3, AT2G21640, AT4G14380, GLDH,
SERAT2;2, BON3, UGE5, AT5G35756, AT3G51360, AT2G32910, AT4G31340, TRM10, SYP131, AT5G56520, SPL10, AT4G11405, AT5G14770, AT5G36960, AT3G62070, BIGYIN, AT1G29560, AT1G54310, AT1G30820, AT4G14819, AT1G36280, RALFL12, OFP7, AT1G70100, AT5G01030,
AT5G26912, UVR3, IREG1, AT2G04210, AT3G44755, AT4G29920, AT1G26970, AT5G28700, EXO70H2, AT2G07150, SBP3, AT5G36290, DIN10, RLP24, AT1G63640, AT2G27228, AT1G72490, BLH2, AT1G23330, RAP2.1, AT1G77340, CYP76C3, AT1G32700, DML1, AT3G49150,
AT3G28157, AT1G20820, AT1G53935, HSP91, AT1G60990, AT1G72810, AT3G07950, AT5G46200, AT3G06610, ABCG30, AT3G13250, AT1G33070, AT5G17795, VTI13, AT3G49410, AT4G08630, ILL6, AT5G56060, PP2-A13, NIK3, AT1G13390, AT4G33080, ABCG1, CA1, ATLIG4,
AT5G28560, AT3G02500, AT2G41980, AT3G52480, AT2G01130, MLO13, AT2G42100, NAC050, CSDP1, AT4G09432, AT4G39280, RBCS1B, AT4G19430, AT2G10405, AT3G30859, AT5G47900, AT1G22480, AT1G52440, TRFL7, AT2G28790, AT2G12510, AT1G35660, MYBC1, AGL15, AT1G77020,
ROPGEF3, SHP2, NOXY38, PRXQ, CIB1, CKS, AT1G06420, CYP705A3, SCPL51, AT2G18590, AT1G36880, AT1G44085, AT2G05600, BGLU32, AT5G47130, CYP5, SLAH2, AT3G22492, AT2G07742, AT3G03880, MST1, RRP41, MVD1, AT3G50520, IAA1,
cPT9, AT2G07210, IDD1, AT3G44420, AT3G51710, AT4G33700, AT1G36740, AT3G48480, AT5G28450, PAO1, BRG2, AT1G53635, AT4G11940, AT1G68735, CYS1, bZIP42, AT4G32140, AT1G04425, AT3G63050, AT5G46580, AT2G15950, AT3G43123, MIR405d, BOA, AT3G28855,
MES16, ALDH2C4, AT3G62820, SDG37, PME38, PLC1, AT2G33350, AT2G03580, AT1G58643, ASML2, AT1G63470, AT5G61090, AT5G13590, AT1G35840, PAE1, AT3G24929, AT2G42110, AT1G69910, ARP4A, VEL1, AT2G23780, AT3G52640, 5PTASE11, AT1G21070, sks5,
MSRB8, ICK5, AT1G70740, emb1067, MIR418, HAI1, UBC26, DGR1, AT1G42705, ATRBP45C, AT5G17840, AT5G35930, AT2G31990, PKDM7D, ABCG11, AT3G58770, AT5G67640, AT3G15430, AT5G02220, AT3G47120, PFD3, AT3G57400, AT2G24040, AT5G42360, AT3G57965,
CNGC8, AT3G29060, AT3G24130, KAT1, CRK18, MUG1, NF-YA2, AT3G06760, AT5G47690, AT3G21360, PP2-A2, AT1G34160, AT5G32410, ATM, AT3G30700, AT1G36700, AT1G37035, AT5G15560, NUDT20, GRF1, SEP2, EXO70H4, XTH15, AT3G07180, AT3G09850,
RPS18C, AT1G23390, ADF5, AT5G18130, AT3G25290, AT5G22450, GRF2, AT3G50301, AT4G17990, AT1G75890, ATK3, TPD1, AT5G67000, MYB63, AT4G31520, AT4G13600, AT2G40081, AT4G34090, PFA-DSP1, AT5G59020, AT5G45350, AT2G45340, AT1G60230, AT2G41790, AtS40-3

Transcription factor: AT1G29160
